Organism: Gallus gallus
Source: Gene Ontology annotations
Aspect: biological process
Evidence codes: IEA electronic annotation

Genes annotated directly (1):
- ABCA3 (ATP binding cassette subfamily A member 3): involved in, IEA

GO term: positive regulation of protein homooligomerization
Any process that activates or increases the frequency, rate or extent of protein homooligomerization.
Identifier: GO:0032464
Synonyms: up regulation of protein homooligomerization; up-regulation of protein homooligomerization; upregulation of protein homooligomerization
Parent terms: is a positive regulation of protein oligomerization; is a regulation of protein homooligomerization
Regulates: positively regulates protein homooligomerization
